Disease: Bosch-Boonstra-Schaaf optic atrophy syndrome
Species: Mus musculus
Database: Rat Genome Database disease ontology annotations
Description: A syndrome characterized by delayed development, moderate intellectual disability, and optic atrophy that has material basis in heterozygous mutation in the NR2F1 gene on chromosome 5q15.
Identifier: DOID:0112226
Synonyms: BBSOAS; NR2F1-RELATED CONDITION; NR2F1-RELATED DISORDERS; optic atrophy-intellectual disability syndrome
Parent terms: is a autosomal dominant disease; is a syndromic intellectual disability; is a syndrome; is a Hereditary Optic Atrophies; is a Developmental Disabilities
Evidence codes: IAGP association of genotype and phenotype; ISO sequence orthology

Genes annotated directly (1):
- Nr2f1 (nuclear receptor subfamily 2, group F, member 1): IAGP from MouseDO; ISO from OMIM; ISO from ClinVar PMID:24462372
